Organism: Mus musculus
Source: Rat Genome Database disease ontology annotations
Further genes annotated only to more specific terms: 396
Evidence codes: EXP inferred from experiment; IEP expression pattern; IMP mutant phenotype; ISO sequence orthology

Genes annotated directly (113):
- Abca4 (ATP-binding cassette, sub-family A member 4): ISO from ClinVar PMID:11017087
- Abcb1a (ATP-binding cassette, sub-family B member 1A): EXP from CTD PMID:28193520
- Abcg8 (ATP binding cassette subfamily G member 8): ISO from ClinVar PMID:11099417
- Ace (angiotensin I converting enzyme): ISO PMID:18555989
- Adm (adrenomedullin): ISO from CTD PMID:17043245
- Aif1 (allograft inflammatory factor 1): ISO PMID:18186080
- Akt1 (Akt serine/threonine kinase 1): ISO from CTD PMID:17084039
- Alb (albumin): ISO from CTD PMID:4126124
- Alox5 (arachidonate 5-lipoxygenase): ISO PMID:19580807
- Aqp1 (aquaporin 1): ISO from CTD PMID:20018876
- Asah1 (N-acylsphingosine amidohydrolase 1): ISO from ClinVar PMID:25741868
- Avp (arginine vasopressin): ISO from CTD PMID:2271928
- Bdkrb1 (bradykinin receptor, beta 1): ISO PMID:17988733; ISO from CTD PMID:20152050
- Bdkrb2 (bradykinin receptor, beta 2): ISO from CTD PMID:20152050
- Bdnf (brain derived neurotrophic factor): ISO PMID:20452292
- Cacna2d1 (calcium channel, voltage-dependent, alpha2/delta subunit 1): ISO from CTD PMID:17088553
- Casp1 (caspase 1): ISO PMID:19853379
- Cck (cholecystokinin): ISO PMID:17157334
- Cckbr (cholecystokinin B receptor): ISO PMID:16527403
- Ccl2 (C-C motif chemokine ligand 2): ISO PMID:18419759
- Ccl22 (C-C motif chemokine ligand 22): ISO PMID:11438578
- Ccl5 (C-C motif chemokine ligand 5): ISO PMID:11438578
- Ccr2 (C-C motif chemokine receptor 2): IEP PMID:23185004; ISO PMID:18419759
- Clcn7 (chloride channel, voltage-sensitive 7): ISO PMID:11846422
- Cnr1 (cannabinoid receptor 1): ISO from CTD PMID:19193902; ISO PMID:19661434
- Cnr2 (cannabinoid receptor 2): ISO PMID:19409856
- Col17a1 (collagen, type XVII, alpha 1): ISO from ClinVar PMID:25741868
- Col1a2 (collagen, type I, alpha 2): ISO from ClinVar PMID:10027910
- Col5a1 (collagen, type V, alpha 1): ISO from ClinVar PMID:25741868
- Comt (catechol-O-methyltransferase): ISO PMID:17084978; ISO from CTD PMID:20561508 | severity, ISO PMID:24290452
- Crh (corticotropin releasing hormone): ISO from CTD PMID:16495007
- Csf2 (colony stimulating factor 2 (granulocyte-macrophage)): ISO from CTD PMID:8622042
- Csf3 (colony stimulating factor 3 (granulocyte)): ISO from CTD PMID:10864982
- Cx3cr1 (C-X3-C motif chemokine receptor 1): ISO PMID:20736819
- Cxcl12 (C-X-C motif chemokine ligand 12): ISO PMID:11438578
- Cyc1 (cytochrome c-1): ISO from ClinVar PMID:28492532
- Disc1 (disrupted in schizophrenia 1): ISO from CTD PMID:20561508
- Drd2 (dopamine receptor D2): ISO from CTD PMID:15996639
- Eda (ectodysplasin-A): ISO from ClinVar PMID:16583127
- Edn1 (endothelin 1): ISO from CTD PMID:19429182
- Galns (galactosamine (N-acetyl)-6-sulfatase): ISO from ClinVar PMID:15235041
- Gch1 (GTP cyclohydrolase 1): ISO from CTD PMID:19081190
- Gla (galactosidase, alpha): ISO PMID:29563343 | treatment, ISO PMID:29563343
- Gnaq (guanine nucleotide binding protein, alpha q polypeptide): ISO from ClinVar PMID:23656586
- Grin1 (glutamate receptor, ionotropic, NMDA1 (zeta 1)): ISO from CTD PMID:18155693
- H3f3b (H3.3 histone B): ISO from ClinVar PMID:28492532
- Hcrt (hypocretin): ISO from CTD PMID:16202530
- Hgf (hepatocyte growth factor): ISO from CTD PMID:26000320
- Hnf1a (HNF1 homeobox A): ISO from ClinVar PMID:25741868
- Hoxd1 (homeobox D1): ISO from CTD PMID:21151121
- Hrh1 (histamine receptor H1): ISO from CTD PMID:12128009
- Htr1a (5-hydroxytryptamine (serotonin) receptor 1A): IMP PMID:21945716; ISO from CTD PMID:12595749
- Htr1b (5-hydroxytryptamine (serotonin) receptor 1B): ISO PMID:16165284
- Htr2c (5-hydroxytryptamine (serotonin) receptor 2C): ISO PMID:17451674
- Htr3b (5-hydroxytryptamine (serotonin) receptor 3B): ISO from CTD PMID:17600820
- Htr7 (5-hydroxytryptamine (serotonin) receptor 7): ISO from CTD PMID:17600820
- Ifna2 (interferon alpha 2): ISO from CTD PMID:8759893
- Il18 (interleukin 18): ISO PMID:19853379
- Il1rl1 (interleukin 1 receptor-like 1): ISO from CTD PMID:40097042
- Il1rn (interleukin 1 receptor antagonist): ISO from CTD PMID:15317861
- Il2 (interleukin 2): ISO from CTD PMID:12421473
- Il6st (interleukin 6 signal transducer): ISO PMID:20626857
- Kcna1 (potassium voltage-gated channel, shaker-related subfamily, member 1): ISO from ClinVar PMID:28492532
- Kif1b (kinesin family member 1B): ISO from ClinVar PMID:25741868
- Kng1 (kininogen 1): ISO from CTD PMID:10445233
- Ngf (nerve growth factor): ISO PMID:19103210 | treatment, ISO PMID:17905097
- Ngfr (nerve growth factor receptor (TNFR superfamily, member 16)): ISO PMID:20060234
- Nos3 (nitric oxide synthase 3, endothelial cell): ISO PMID:18079061
- Nppa (natriuretic peptide type A): ISO from CTD PMID:13679232
- Nppb (natriuretic peptide type B): ISO from CTD PMID:27687165
- Npr1 (natriuretic peptide receptor 1): ISO from CTD PMID:27687165
- Nrg1 (neuregulin 1): ISO from CTD PMID:20561508
- Ntsr1 (neurotensin receptor 1): ISO from CTD PMID:20727387
- Oat (ornithine aminotransferase): ISO from ClinVar PMID:25741868
- Oprd1 (opioid receptor, delta 1): ISO PMID:12710986
- Oprk1 (opioid receptor, kappa 1): ISO from CTD PMID:9463367
- Oprm1 (opioid receptor, mu 1): ISO PMID:12710986
- Oxt (oxytocin): ISO from CTD PMID:17420069; ISO PMID:17664006
- Pdyn (prodynorphin): ISO from CTD PMID:17670969
- Penk (preproenkephalin): ISO from CTD PMID:15833551
- Phip (pleckstrin homology domain interacting protein): ISO from ClinVar PMID:25741868
- Plcb1 (phospholipase C, beta 1): ISO from CTD PMID:16405873
- Pnoc (prepronociceptin): ISO from CTD PMID:19231294
- Pomc (pro-opiomelanocortin-alpha): ISO PMID:17223201; ISO from CTD PMID:20084599
- Pparg (peroxisome proliferator activated receptor gamma): ISO PMID:18387855
- Ppp1r9a (protein phosphatase 1, regulatory subunit 9A): treatment, ISO PMID:20359166
- Prkg1 (protein kinase, cGMP-dependent, type I): ISO PMID:12384231
- Prokr1 (prokineticin receptor 1): ISO from CTD PMID:16793879
- Ptgs1 (prostaglandin-endoperoxide synthase 1): ISO PMID:17942724; ISO PMID:18637715
- Ptgs2 (prostaglandin-endoperoxide synthase 2): ISO PMID:18497304; ISO PMID:18637715 | susceptibility, ISO PMID:19773451
- Ptn (pleiotrophin): severity, IMP PMID:20826137
- Pyroxd1 (pyridine nucleotide-disulphide oxidoreductase domain 1): ISO from ClinVar PMID:25741868
- Rtn2 (reticulon 2 (Z-band associated protein)): ISO from ClinVar PMID:25741868
- Ryr1 (ryanodine receptor 1, skeletal muscle): ISO from ClinVar PMID:16835904
- Scnn1g (sodium channel, nonvoltage-gated 1 gamma): ISO from ClinVar PMID:12473862
- Selenon (selenoprotein N): ISO from ClinVar PMID:25741868
- Slc6a1 (solute carrier family 6 (neurotransmitter transporter, GABA), member 1): IMP PMID:17918738
- Slc9a1 (solute carrier family 9 (sodium/hydrogen exchanger), member 1): ISO from CTD PMID:19248819
- Spop (speckle-type BTB/POZ protein): ISO from ClinVar PMID:25741868
- Tac1 (tachykinin 1): ISO from CTD PMID:10445233; ISO PMID:17493276
- Tacr1 (tachykinin receptor 1): ISO PMID:18407414
- Tacr3 (tachykinin receptor 3): ISO PMID:19093101
- Tjp1 (tight junction protein 1): ISO PMID:19319146
- Tlr2 (toll-like receptor 2): ISO PMID:24204973
- Tlr4 (toll-like receptor 4): ISO PMID:18662331
- Tnf (tumor necrosis factor): ISO from CTD PMID:18582539
- Tnfrsf1a (tumor necrosis factor receptor superfamily, member 1a): ISO PMID:21248590
- Trh (thyrotropin releasing hormone): ISO from CTD PMID:6409194
- Trpa1 (transient receptor potential cation channel, subfamily A, member 1): ISO from CTD PMID:20601631
- Trpv1 (transient receptor potential cation channel, subfamily V, member 1): ISO from CTD PMID:16996476 | treatment, ISO PMID:22998799
- Vip (vasoactive intestinal polypeptide): ISO from CTD PMID:9920454
- Xylt2 (xylosyltransferase II): ISO from ClinVar PMID:26027496
- Zfyve26 (zinc finger, FYVE domain containing 26): ISO from ClinVar PMID:18394578

Genes annotated directly: ISO from ClinVar (6):
- Col2a1 (collagen, type II, alpha 1)
- Coq8b (coenzyme Q8B)
- Puf60 (poly-U binding splicing factor 60)
- Rps6ka3 (ribosomal protein S6 kinase A3)
- Stag2 (STAG2 cohesin complex component)
- Zbtb18 (zinc finger and BTB domain containing 18)

Disease: Pain
An unpleasant sensation induced by noxious stimuli which are detected by NERVE ENDINGS of NOCICEPTIVE NEURONS.
Identifier: DOID:9000641
Synonyms: Ache; aches; Burning Pain; burning pains; Crushing Pain; Crushing Pains
Parent terms: is a Neurologic Manifestations
Child terms with annotated genes: paroxysmal extreme pain disorder (2); familial episodic pain syndrome (3); Headache (76); Nociceptive Pain (15); Hyperalgesia (216); Renal Colic (2); Eye Pain (1); Neck Pain (3); Chest Pain (54); Facial Pain (1); Postoperative Pain (3); Intractable Pain (1); INTELLECTUAL DEVELOPMENTAL DISORDER WITH GASTROINTESTINAL DIFFICULTIES AND HIGH PAIN THRESHOLD (1); Referred Pain (1); Painful Neuropathy (10); Musculoskeletal Pain (49); Abdominal Pain (42); Hypoalgesia (2); Neuralgia (65); Arthralgia (47); Back Pain (18); Cancer Pain (6); Acute Pain (1); Pelvic Pain (5); Flank Pain (1); Chronic Pain (20)
